PMC3151145__F1
Homo sapiens, Harmonizome dataset PFOCR Pathway Figure Associations 2023

Intracellular lipid flux and membrane microdomains as organizing principles in inflammatory cell signaling (Pathway Figure Optical Character Recognition, )

Study: PMC3151145
Link: https://pfocr.wikipathways.org/figures/PMC3151145__F1.html
Set type: pathway

Genes (9):
- ABCG1 (ATP binding cassette subfamily G member 1)
- ACAT1 (acetyl-CoA acetyltransferase 1)
- CD14 (CD14 molecule)
- CD36 (CD36 molecule (CD36 blood group))
- HMGCR (3-hydroxy-3-methylglutaryl-CoA reductase)
- LDLR (low density lipoprotein receptor)
- NPC1 (NPC intracellular cholesterol transporter 1)
- NPC2 (NPC intracellular cholesterol transporter 2)
- TLR4 (toll like receptor 4)
